Compounds and their targets, Probes & Drugs
Organism: Homo sapiens
Each line gives the genes, then the name.

FFP (biochemical pActivity 4.05); HSD17B10 (biochemical pActivity 5.5) -> D-ornithine
FFP (biochemical pActivity 4.05); HSD17B10 (biochemical pActivity 5.7); LMNA (biochemical pActivity 5.5) -> PD132399
FFP (biochemical pActivity 4.05); KDM4E (biochemical pActivity 5.1); POLB (biochemical pActivity 5.85) -> NOCARDAMINE
FFP (biochemical pActivity 4.05); L3MBTL1 (biochemical pActivity 5.95) -> PD230501
FFP (biochemical pActivity 4.05); LMNA (biochemical pActivity 8.46) -> TERPINEOL
FFP (biochemical pActivity 4.05); NPC1 (biochemical pActivity 5.8); RAB9A (biochemical pActivity 6.1) -> WAY-314460
FFP (biochemical pActivity 4.05); PYK (biochemical pActivity 4.65) -> PD227520
FFP (biochemical pActivity 4.05); RORC (biochemical pActivity 4.45) -> WAY-658459
FFP (biochemical pActivity 4.05); RORC (biochemical pActivity 6.38) -> BROQUINALDOL
FFP (biochemical pActivity 4.05); TSHR (biochemical pActivity 4.6); LMNA (biochemical pActivity 8.0) -> PD230716
FFP (biochemical pActivity 4.1) -> EDETOL
FFP (biochemical pActivity 4.1) -> URACIL MUSTARD
FFP (biochemical pActivity 4.1) -> AMIPHENAZOLE
FFP (biochemical pActivity 4.1) -> METAZIDE
FFP (biochemical pActivity 4.1) -> PD045063
FFP (biochemical pActivity 4.1) -> E4CPG
FFP (biochemical pActivity 4.1) -> Quinoline-8-carboxylic acid
FFP (biochemical pActivity 4.1) -> PD233807
FFP (biochemical pActivity 4.1) -> PD233863
FFP (biochemical pActivity 4.1); ALDH1A1 (biochemical pActivity 4.5) -> L-690,488
FFP (biochemical pActivity 4.1); FBA (biochemical pActivity 4.75) -> WAY-314463
FFP (biochemical pActivity 4.1); L3MBTL1 (biochemical pActivity 5.5); OPRM1 (cellular pActivity 4.72) -> PD233515
FFP (biochemical pActivity 4.1); RORC (biochemical pActivity 4.78); FBA (biochemical pActivity 4.9) -> WAY-302300
FFP (biochemical pActivity 4.1); RORC (biochemical pActivity 4.85) -> ROBENIDINE
FFP (biochemical pActivity 4.1); RORC (biochemical pActivity 5.72) -> PD120585
FFP (biochemical pActivity 4.15) -> ACTINOQUINOL
FFP (biochemical pActivity 4.15) -> PD230677
FFP (biochemical pActivity 4.15); AHR (biochemical pActivity 4.67); KYNU (biochemical pActivity 5.37) -> KYNURENINE
FFP (biochemical pActivity 4.15); ATP2A1 (biochemical pActivity 5.75); MAPT (biochemical pActivity 5.05) -> cyclopiazonic acid
FFP (biochemical pActivity 4.15); RXFP1 (biochemical pActivity 4.4) -> PD231311
FFP (biochemical pActivity 4.16); SMN1 (biochemical pActivity 4.8); LMNA (biochemical pActivity 4.85) -> ICN17261
FFP (biochemical pActivity 4.2) -> CEFODIZIME
FFP (biochemical pActivity 4.2) -> UCL 2077
FFP (biochemical pActivity 4.2); MAOB (inhibitor; biochemical pActivity 7.08; cellular pActivity 7.48) -> LAZABEMIDE
FFP (biochemical pActivity 4.2); RORC (biochemical pActivity 4.65); FTL (biochemical pActivity 4.85) -> PD227222
FFP (biochemical pActivity 4.2); TSHR (biochemical pActivity 5.4) -> PD229906
FFP (biochemical pActivity 4.25) -> DIMEFLINE
FFP (biochemical pActivity 4.25) -> L-thioproline
FFP (biochemical pActivity 4.25) -> cis-ACPD
FFP (biochemical pActivity 4.25) -> PD039813
